# migraine

Organism: Drosophila melanogaster
Source: Alliance of Genome Resources disease annotations
Evidence codes: IEA electronic annotation

A brain disease that is characterized by moderate to severe headaches, nausea, extreme sensitivity to light and sound and intense unilaterial throbbing or pulsing.

Associated genes (13):
- sand (sandman): implicated via orthology, IEA based on KCNK18 (Hsa)
- kay (kayak): marker via orthology, IEA based on Fos (Rno)
- CG42340 (uncharacterized protein): implicated via orthology, IEA based on KCNK18 (Hsa)
- CG7560 (uncharacterized protein): implicated via orthology, IEA based on MTHFR (Hsa)
- nan (nanchung): implicated via orthology, IEA based on TRPV1 (Hsa)
- cac (cacophony): implicated via orthology, IEA based on CACNA1A (Hsa), unc-2 (Cel)
- Marf (Mitochondrial assembly regulatory factor): marker via orthology, IEA based on Mfn1 (Rno)
- shps (sheepish): implicated via orthology, IEA based on MAOA (Hsa)
- CG32264 (uncharacterized protein): implicated via orthology, IEA based on PHACTR1 (Hsa)
- CG10864 (uncharacterized protein): implicated via orthology, IEA based on KCNK18 (Hsa)
- eg (eagle): implicated via orthology, IEA based on ESR1 (Hsa)
- 5-HT7 (5-hydroxytryptamine (serotonin) receptor 7): implicated via orthology, IEA based on Htr7 (Rno)
- Nos (Nitric oxide synthase): implicated via orthology, IEA based on NOS3 (Hsa)

Further genes annotated to more specific terms (9):
Stim, Tbh, LpR1, Atpalpha, LpR2, Dop2R, Eno, Orai, para

Identifier: DOID:6364
Synonyms: abdominal migraine; abdominal migraines; acute confusional migraine; acute confusional migraines; cervical migraine syndrome; cervical migraine syndromes
Parent terms: is a Primary Headache Disorders
Child terms with annotated genes: Stormorken syndrome (2); migraine with aura (7); migraine without aura (3)
